Organism: Homo sapiens
Source: Gene Ontology annotations
Aspect: biological process
Evidence codes: IBA biological aspect of ancestor; IDA direct assay; IEA electronic annotation; IMP mutant phenotype; ISS sequence or structural similarity

Genes annotated directly (15):
- SNAI1 (snail family transcriptional repressor 1): involved in, IMP PMID:15314165; IEA
- CD44 (CD44 molecule (IN blood group)): involved in, IDA PMID:17045821
- SIRT1 (sirtuin 1): involved in, IDA PMID:11672523
- MDM2 (MDM2 proto-oncogene): involved in, IDA PMID:10360174; IDA PMID:9529249
- MIF (macrophage migration inhibitory factor): involved in, IDA PMID:17045821; IEA
- CD74 (CD74 molecule): involved in, IDA PMID:17045821; IBA; IEA
- SNAI2 (snail family transcriptional repressor 2): involved in, IMP PMID:15314165; IEA
- TWIST1 (twist family bHLH transcription factor 1): involved in, IMP PMID:17690110
- MARCHF7 (membrane associated ring-CH-type finger 7): involved in, IMP PMID:29295817
- DYRK1A (dual specificity tyrosine phosphorylation regulated kinase 1A): involved in, ISS (has input TP53) PMID:20736167
- YJU2 (YJU2 splicing factor homolog): involved in, ISS
- PTTG1IP (PTTG1 interacting protein): acts upstream of or within, IMP PMID:24506068
- DYRK3 (dual specificity tyrosine phosphorylation regulated kinase 3): involved in, IEA
- KDM1A (lysine demethylase 1A): involved in, IMP PMID:17805299
- PSMD10 (proteasome 26S subunit, non-ATPase 10): involved in, IDA PMID:16023600

GO term: negative regulation of DNA damage response, signal transduction by p53 class mediator
Any process that stops, prevents, or reduces the frequency, rate or extent of the cascade of processes induced by the cell cycle regulator phosphoprotein p53, or an equivalent protein, in response to the detection of DNA damage.
Identifier: GO:0043518
Synonyms: down regulation of DNA damage response, signal transduction by p53 class mediator; down-regulation of DNA damage response, signal transduction by p53 class mediator; downregulation of DNA damage response, signal transduction by p53 class mediator; negative regulation of p53 induced by DNA damage response
Parent terms: is a regulation of DNA damage response, signal transduction by p53 class mediator; is a negative regulation of signal transduction by p53 class mediator
Regulates: negatively regulates DNA damage response, signal transduction by p53 class mediator
